Disease: multiple mitochondrial dysfunctions syndrome 5
Species: Danio rerio
Database: Alliance of Genome Resources disease annotations
Description: A multiple mitochondrial dysfunctions syndrome that is characterized by progressive neurologic deterioration beginning in early infancy, with affected individuals having no psychomotor development and early-onset seizures with neurologic decline and spasticity, and has material basis in autosomal recessive inheritance of homozygous mutation in the iron-sulfur cluster assembly 1 gene on chromosome 9q21.
Identifier: DOID:0080274
Synonyms: MMDS5
Parent terms: is a autosomal recessive disease; is a multiple mitochondrial dysfunctions syndrome
Evidence codes: IEA electronic annotation

Associated genes (1):
- isca1 (iron-sulfur cluster assembly 1): implicated via orthology, IEA based on ISCA1 (Hsa)
